Organism: Homo sapiens
Source: Enrichr library ENCODE and ChEA Consensus TFs from ChIP-X
Set type: target genes near binding peaks of a transcription factor in ChIP experiments

Genes (261):
ACP6, ADAT2, ADGRV1, ADIPOR2, ADNP, AGER, AGO1, AKAP12, AKAP19, ALG8, ANKRD6, ASCL2, ASXL1, ATF7IP, BLCAP, BMI1, CAMK1D, CBX1, CBY1, CDCA5, CDCA7, CDH1, CDX1, CDX2, CDYL,
CLASP1, CLDN4, CLTC, CNOT10, COMMD3, CPSF4L, CREB3, CRIPTO, DAB1, DENND2C, DIAPH1, DIDO1, DKK1, DLL1, DNAI1, DNMT3L, DPPA3, DST, DUSP12, DUSP6, DYNC1I2, EBF1, EBI3, EEF1B2, EEIG1,
ELL, ENO1, ENTPD1, EPC1, EPHB4, EPHX2, ETV1, ETV5, EVX1, EYA1, FAM219A, FASN, FBXO15, FGD1, FGFR2, FOXH1, FUBP3, FZD10, G2E3, GAD2, GADD45G, GALR2, GBF1, GBX2, GCNT2,
GID4, GID8, GJA1, GJB3, GPA33, GRAP2, GSX1, GSX2, H1-5, H2AX, H2BC15, H2BC17, H3C11, H4C12, HCK, HDAC2, HEXB, HK2, HNRNPU, HOXB1, HOXB4, HOXB6, HOXD11, HSD17B11, HSP90AA1,
ID2, IFITM1, IFITM2, IL17RD, IL6ST, INAVA, IRX2, ITGB3BP, JAM2, JARID2, KAT7, KCTD9, KDM2B, KDM3A, KLHL5, LEFTY1, LEFTY2, LIPH, LPAR6, LRPAP1, LRRC2, LRRN2, LRRTM3, MAD1L1, MAP2K5,
MAP4K4, MAPK4, MEIS1, MKRN1, MLLT6, MOAP1, MOB4, MSH6, MTFR1, MTSS1, MYBL2, MYCN, MYF5, MYO18A, NANOG, NDUFB3, NDUFS1, NEFL, NEUROG1, NFIA, NKX2-2, NODAL, NOL9, NOTCH1, NR6A1,
NRARP, NUCKS1, NUFIP2, OGT, OLFML2A, ONECUT1, OSTF1, OTX2, PALM2AKAP2, PATZ1, PAX6, PDGFA, PDGFC, PEX3, PHC1, PIPOX, PLSCR1, POLR2A, POU5F1, PPHLN1, PPP1R16A, PPP2R5C, PRMT8, PTCH1, PURA,
RAB29, RARG, RBBP5, RBM14, RBM17, REEP3, REST, RFX4, RIC8B, RIF1, RLIM, ROR1, RPAP1, RPIA, RPTOR, SALL1, SCD, SEMA4B, SERTAD2, SESN3, SET, SFRP1, SFRP2, SGK1, SHROOM3,
SKIL, SLC19A3, SLC23A2, SLC25A36, SLC39A14, SLC7A3, SMARCD1, SNAI1, SNRPN, SOCS2, SOX2, SPAG9, SPC24, SPIC, SPRED1, SPRY2, SPRY4, SRRM4, STAG1, STMN2, SULF2, TAF12, TBC1D13, TCEA3, TCF3,
TCF7, TCL1A, TEFM, TENM4, TFAP2C, TFCP2L1, TGIF1, THBS2, TLE4, TLN1, TMEM131, TNFRSF19, TOR1B, TP53, TP53BP1, TRIM24, TSSK3, UBB, UBR7, UCK2, UHRF2, UPP1, URM1, VAMP1, WRAP53,
ZBTB40, ZCRB1, ZFHX3, ZFP36L1, ZFP42, ZFP64, ZIC2, ZIC5, ZMIZ1, ZNF219, ZNF428

Gene list: POU5F1_CHEA
